GO term: vestibulocochlear nerve formation
Species: Mus musculus
Database: Gene Ontology annotations
Description: The process that gives rise to the vestibulocochlear nerve. This process pertains to the initial formation of a structure from unspecified parts. This sensory nerve innervates the membranous labyrinth of the inner ear. The vestibular branch innervates the vestibular apparatus that senses head position changes relative to gravity. The auditory branch innervates the cochlear duct, which is connected to the three bony ossicles which transduce sound waves into fluid movement in the cochlea.
Identifier: GO:0021650
Parent terms: is a cranial nerve formation; part of vestibulocochlear nerve morphogenesis
Aspect: biological process
Evidence codes: IEA electronic annotation; IMP mutant phenotype; ISO sequence orthology

Genes annotated directly (4):
- Tifab (TRAF-interacting protein with forkhead-associated domain, family member B): involved in, IEA; ISO
- Atp8b1 (ATPase, class I, type 8B, member 1): involved in, IMP PMID:19478059
- Neurog1 (neurogenin 1): involved in, IEA; ISO
- Pax2 (paired box 2): involved in, IMP PMID:8951055
